GO term: regulation of translational initiation by tRNA modification
Species: Gallus gallus
Database: Gene Ontology annotations
Description: A process in which translation initiation is regulated by post-translation modifications of a tRNA molecule.
Identifier: GO:1990983
Parent terms: is a tRNA modification; is a regulation of translational initiation
Aspect: biological process
Evidence codes: IEA electronic annotation

Genes annotated directly (1):
- ALKBH1 (alkB homolog 1, histone H2A dioxygenase): involved in, IEA
